Cell type: Mesoderm, Blood
Species: Homo sapiens
Database: singleCellBase
Papers: Functional in vivo and in vitro effects of 20q11.21 genetic aberrations on hPSC differentiation
Tissue: Blood

Markers, PMID 33122739 (2):
MYL4 TMEM132C
